GO term: negative regulation of cell cycle process
Species: Macaca mulatta
Database: Gene Ontology annotations
Description: Any process that decreases the rate, frequency or extent of a cellular process that is involved in the progression of biochemical and morphological phases and events that occur in a cell during successive cell replication or nuclear replication events.
Identifier: GO:0010948
Parent terms: is a regulation of cell cycle process; is a negative regulation of cell cycle
Regulates: negatively regulates cell cycle process
Child terms with annotated genes: negative regulation of cytokinesis (4); negative regulation of DNA endoreduplication (1); negative regulation of meiotic nuclear division (7); negative regulation of mitotic nuclear division (28); negative regulation of sister chromatid cohesion (5); negative regulation of centrosome cycle (10); negative regulation of chromosome segregation (25); negative regulation of G0 to G1 transition (2); negative regulation of mitotic spindle assembly checkpoint signaling (4); negative regulation of cell cycle phase transition (157); negative regulation of nuclear cell cycle DNA replication (1); negative regulation of centriole-centriole cohesion (1); negative regulation of G1 to G0 transition (1); negative regulation of centriole elongation (2); negative regulation of mitotic DNA damage checkpoint (1); negative regulation of mitotic chromosome condensation (2)
Aspect: biological process
Evidence codes: IEA electronic annotation

Genes annotated directly (3):
- RGS22 (regulator of G protein signaling 22): involved in, IEA
- GPER1 (G protein-coupled estrogen receptor 1): involved in, IEA
- FBXO5 (F-box protein 5): involved in, IEA

Further genes annotated to more specific terms (191):
A0A1D5QZV0, ABRAXAS1, ACVR1, APBB2, APC, ATF2, ATF5, ATM, ATR, ATRIP, ATRX, AVEN, BABAM1, BABAM2, BAZ1B, BLM, BMP4, BMP7, BRCA1, BRCC3, BRD7, BRSK1, BUB1, BUB1B, BUB3,
CCND1, CCNF, CDC14B, CDC5L, CDC73, CDK1, CDK2AP2, CDK5RAP2, CDK5RAP3, CDKN1A, CDKN1B, CDKN1C, CDKN2D, CDT1, CENATAC, CHEK2, CHFR, CHMP2A, CHMP4C, CLOCK, CLSPN, CRLF3, DAB2IP, DACT1, DCUN1D3,
DLG1, DONSON, DOT1L, DTL, DTX3L, E2F1, E2F7, E2F8, EIF2AK4, EME1, EME2, ERCC6, ETAA1, FBXO31, FHL1, FOXN3, FOXO4, FZR1, GMNN, GPNMB, GPR132, GTPBP4, H2AX, HASPIN, HEXIM2,
HINFP, HORMAD1, HORMAD2, HUS1, IER3, IK, INHBA, INIP, INTS3, INTS7, KANK2, KAT2A, KAT2B, KLF4, KNTC1, LOC709988, LOC713490, LOC716070, LYN, MACROH2A1, MAD1L1, MAD2L1, MAD2L1BP, MAP3K20, MBTPS1,
MDC1, MIIP, MOS, MRE11, MRNIP, MUS81, NAA10, NABP1, NABP2, NAE1, NANOS2, NBN, NEK2, NME6, NOP53, NPM1, PARP9, PDIK1L, PKMYT1, PLK1, PLK3, POC5, PPP1R10, PRAP1, PRKDC,
PRPF19, RAD1, RAD17, RAD21, RAD9A, RAD9B, RB1, RBL1, RBL2, RFWD3, RGCC, RHNO1, RINT1, RPA2, RPP21, RPS27L, SAXO6, SDE2, SETMAR, SKA1, SKA3, SLC25A16, SMARCA5, SOX7, SPDL1,
STK35, STK38, STT3A, SUSD2, TAOK1, TAOK2, TAOK3, TEX14, TFDP3, TICRR, TIMELESS, TIPIN, TMEM67, TNKS, TOM1L1, TOM1L2, TOPBP1, TP53, TP53BP1, TPR, TRIM37, TRIP13, TRIR, TSNAX, TTK,
UFL1, UIMC1, USP28, USP44, WAC, WAPL, WEE1, ZFP36L1, ZFP36L2, ZFYVE19, ZNF207, ZNF655, ZNF830, ZW10, ZWILCH, ZWINT
